Organism: Candida albicans SC5314
Source: Gene Ontology annotations
Aspect: biological process
Evidence codes: IBA biological aspect of ancestor

Genes annotated directly (1):
- CAALFM_C400820WA (uncharacterized protein): involved in, IBA

GO term: magnesium ion export from mitochondrion
The directed movement of magnesium ions out of mitochondrial matrix into the cytosol by means of some agent such as a transporter or pore.
Identifier: GO:1990616
Synonyms: magnesium ion efflux from mitochondrion
Parent terms: is a mitochondrial magnesium ion transmembrane transport
